regulation of alternative mRNA splicing, via spliceosome
Drosophila melanogaster, Gene Ontology annotations

Any process that modulates the frequency, rate or extent of alternative splicing of nuclear mRNAs.

Identifier: GO:0000381
Synonyms: regulation of alternative nuclear mRNA splicing, via spliceosome
Parent terms: is a regulation of mRNA splicing, via spliceosome
Regulates: regulates alternative mRNA splicing, via spliceosome
Aspect: biological process
Evidence codes: HMP high-throughput mutant phenotype; IBA biological aspect of ancestor; IDA direct assay; IEA electronic annotation; IGI genetic interaction; IMP mutant phenotype; IPI physical interaction; ISS sequence or structural similarity

Genes annotated directly (78):
- Ythdc1 (YTH domain containing 1): involved in, IMP PMID:27919077; IMP PMID:27919081; IDA PMID:28675155; IBA
- CG15747 (uncharacterized protein): involved in, IEA
- Rm62 (Rm62): involved in, HMP PMID:15492211
- dom (domino): involved in, HMP PMID:15492211
- Rbfox1 (RNA-binding Fox protein 1): involved in, IEA; IBA
- LSm-4 (Like Sm protein 4): involved in, IMP PMID:19218244
- snRNP-U1-70K (small ribonucleoprotein particle U1 subunit 70K): involved in, HMP PMID:15492211
- Hakai (hakai): involved in, IMP PMID:33846330; IMP PMID:34145251
- how (held out wings): involved in, HMP PMID:15492211; IMP PMID:17166919
- CG10445 (uncharacterized protein): involved in, HMP PMID:15492211
- obe (obelus): involved in, IMP PMID:26644515
- mub (mushroom-body expressed): involved in, HMP PMID:15492211; IMP PMID:15492211; IBA
- SC35 (SR family splicing factor SC35): involved in, HMP PMID:15492211; IMP PMID:25414008; IBA
- sqd (squid): involved in, HMP PMID:15492211
- Prp5 (pre-mRNA processing factor 5): involved in, HMP PMID:15492211
- HnRNP-K (Heterogeneous nuclear ribonucleoprotein K): involved in, HMP PMID:15492211
- Rrp5 (Ribosomal RNA Processing 5): involved in, HMP PMID:15492211
- snRNP-U1-C (small ribonucleoprotein particle U1 subunit C): involved in, HMP PMID:15492211; IMP PMID:19218244
- Lsm11 (Lsm11): involved in, HMP PMID:15492211
- Flacc (Fl(2)d-associated complex component): involved in, IMP PMID:29535189; IDA PMID:29555755; IMP PMID:34145251
- Cpsf6 (Cleavage and polyadenylation specific factor 6): involved in, HMP PMID:15492211
- CG7879 (uncharacterized protein): involved in, HMP PMID:15492211
- Psi (P-element somatic inhibitor): involved in, IMP PMID:11545738; IBA
- CG4896 (uncharacterized protein): involved in, ISS
- U2af50 (U2 small nuclear riboprotein auxiliary factor 50): involved in, HMP PMID:15492211
- CG10418 (uncharacterized protein): involved in, HMP PMID:15492211
- tra2 (transformer 2): involved in, IMP PMID:19218244; IDA PMID:8124712
- Doa (Darkener of apricot): involved in, HMP PMID:15492211
- CG14641 (uncharacterized protein): involved in, HMP PMID:15492211
- crn (crooked neck): involved in, HMP PMID:15492211; IMP PMID:17166919; IMP PMID:19218244
- Sf3a1 (Splicing factor 3a subunit 1): involved in, HMP PMID:15492211
- Prp39 (pre-mRNA processing factor 39): involved in, HMP PMID:15492211; IMP PMID:19218244
- CG11360 (uncharacterized protein): involved in, HMP PMID:15492211
- qkr58E-3 (quaking related 58E-3): involved in, IMP PMID:19218244; IBA
- pea (peanuts): involved in, HMP PMID:15492211
- Rbp1-like (Rbp1-like): involved in, IMP PMID:25414008; IBA
- Rsf1 (Repressor splicing factor 1): involved in, IMP PMID:25414008; IBA
- Brr2 (Brr2 U5 snRNP complex subunit): involved in, HMP PMID:15492211; IMP PMID:19218244
- Rbp1 (RNA-binding protein 1): involved in, IMP PMID:25414008; IBA
- Saf-B (Scaffold attachment factor B): involved in, HMP PMID:15492211
- trv (trivet): involved in, IMP PMID:19218244; IBA
- Hel25E (Helicase at 25E): involved in, HMP PMID:15492211; IMP PMID:19218244
- CG2926 (uncharacterized protein): involved in, HMP PMID:15492211
- tst (twister): involved in, HMP PMID:15492211
- Srp54 (Splicing regulatory protein 54): involved in, HMP PMID:15492211; IMP PMID:25414008
- SF2 (Splicing factor 2): involved in, IMP PMID:25414008; IBA
- B52 (B52): involved in, HMP PMID:15492211; IMP PMID:25414008
- Hrb87F (Heterogeneous nuclear ribonucleoprotein at 87F): involved in, HMP PMID:15492211; IMP PMID:19196985; IEA
- snf (sans fille): involved in, HMP PMID:15492211; IDA PMID:19727396
- CG6999 (uncharacterized protein): involved in, HMP PMID:15492211
- Spf45 (Spf45): involved in, IGI with Sxl PMID:17154718
- ps (pasilla): involved in, HMP PMID:15492211; IMP PMID:15492211; IBA
- nito (spenito): involved in, IMP PMID:27919077; IBA
- Srrm1 (Serine-arginine repetitive matrix 1): involved in, IDA PMID:28801530
- Mettl3 (Methyltransferase like 3): involved in, IMP PMID:27919077; IMP PMID:27919081; IDA PMID:28675155; IMP PMID:33846330; 1 more
- Prp6 (pre-mRNA processing factor 6): involved in, HMP PMID:15492211
- Hrb98DE (Heterogeneous nuclear ribonucleoprotein at 98DE): involved in, IMP PMID:19196985; IEA
- Prp16 (pre-mRNA processing factor 16): involved in, IMP PMID:19218244
- x16 (x16 splicing factor): involved in, IMP PMID:25414008; IBA
- ssx (sister-of-Sex-lethal): involved in, IDA PMID:30590805
- hfp (half pint): involved in, HMP PMID:15492211; IMP PMID:19218244; IEA; IBA
- bru1 (bruno 1): involved in, HMP PMID:15492211; IMP PMID:25246617; IMP PMID:25532219; IBA
- Prp19 (Pre-RNA processing factor 19): involved in, IMP (causally upstream of positive regulation of ERK1 and ERK2 cascade; has input rl) PMID:24643257
- fand (fandango): involved in, HMP PMID:15492211
- fl(2)d (female lethal d): involved in, IPI with vir PMID:12444081; IPI with Sxl PMID:12444081; IMP PMID:34145251; IEA; 1 more
- mbl (muscleblind): involved in, IMP PMID:22479576; IMP PMID:23525904
- Caper (caper): involved in, HMP PMID:15492211; IMP PMID:19218244; IMP (causally upstream of positive regulation of ERK1 and ERK2 cascade; has input rl) PMID:24643257
- CG4119 (uncharacterized protein): involved in, HMP PMID:15492211; IBA
- Dbp45A (DEAD box protein 45A): involved in, HMP PMID:15492211
- U2af38 (U2 small nuclear riboprotein auxiliary factor 38): involved in, HMP PMID:15492211; IMP PMID:19218244
- Rox8 (Rox8): involved in, HMP PMID:15492211; IMP PMID:19218244; IBA
- vir (virilizer): involved in, IMP PMID:12444081; IMP PMID:34145251
- Mettl14 (Methyltransferase like 14): involved in, IMP PMID:27919077; IDA PMID:28675155; IMP PMID:33846330; IMP PMID:34145251
- Spf30 (Splicing factor 30): involved in, HMP PMID:15492211
- Sxl (Sex lethal): involved in, IDA (has input tra) PMID:1690860; IDA PMID:19727396; IDA (has input tra) PMID:2503251; IDA PMID:28675155; 2 more
- salm (spalt major): involved in, IMP PMID:25532219
- pps (protein partner of snf): involved in, IMP PMID:20221253
- eIF4A (eukaryotic translation initiation factor 4A): involved in, HMP PMID:15492211; IMP PMID:19218244

Genes annotated directly: involved in, IBA (15):
- bru2 (bruno 2)
- bru3 (bruno 3)
- CG10384 (uncharacterized protein)
- CG11454 (uncharacterized protein)
- CG14230 (uncharacterized protein)
- CG34354 (uncharacterized protein)
- CG3927 (uncharacterized protein)
- CG4021 (uncharacterized protein)
- lark (lark)
- maca (maca)
- mod (modulo)
- nsr (novel spermatogenesis regulator)
- qkr54B (quaking related 54B)
- qkr58E-1 (quaking related 58E-1)
- qkr58E-2 (quaking related 58E-2)
